Mouse 27 Sncg
Mus musculus, Enrichr library Allen Brain Atlas 10x scRNA 2021

Set type: marker genes of a cell type
Resource: https://portal.brain-map.org/

Up-regulated or higher (157):
Sptssa, Mturn, Bex4, Asphd2, Dennd2a, Uri1, Dnajc8, Ccdc107, Mir670hg, Tbl1x, Cdv3, Csdc2, Lysmd4, Deaf1, Trmt112, Socs5, Retreg1, Frmpd3, Get1, Rab18, Spcs2, Trpm3, Gm6563, Dock7, Hdac6,
Ranbp1, Cep170, Bend4, Trir, Kazn, Gemin7, Tspyl2, Gfpt1, Dusp26, Tnks, Smarca1, Gnb4, Zfp560, Tmx1, Arxes2, 2510009E07Rik, Nudt11, C1d, Gm26763, Rab21, Rfk, Uhrf2, Arl5a, Mageh1, Tmem41b,
Mirg, Akap7, Gprin3, Ngrn, Pfdn4, Gdap1l1, B630019K06Rik, Mosmo, Zmat1, Slc7a1, Cited2, Vstm2b, Gna11, Ypel2, Sec61bl, Endod1, Snrk, Macroh2a1, Trappc4, Celf6, Rgmb, Gm42984, Msantd4, Cpne5, Smim30,
Shoc2, Uba6, Coro1c, Ostm1, Smim12, Hapstr1, Mamld1, Pank1, Vcf2, Gng4, Tceal8, Lbh, Sec61b, Tnfaip8l3, Mrps15, Abca5, Dpysl5, Metap1d, Cygb, Rspry1, Golga7, Fgd4, Faim, Erlin2, Eif2s3x,
Drap1, Hmbox1, Amotl1, Cep120, Bcas2, Klf8, Tcta, Ctnnbip1, Hipk2, Grin2d, Azi2, Wdr6, Ap4s1, Tbc1d9, Tmem87b, Rnf181, Tmem169, Pja1, Sfxn1, Maoa, Gpsm1, Mtss1, Minar2, Cers5, Prmt2,
Ppp3cc, Ccdc34, Cfap36, Prkar2b, AI504432, Serf1, Gatad1, Mcc, Syf2, Capn10, Ptprf, Dnlz, Rab39a, Clcn6, Plppr3, Serpine2, Elovl5, Tceal5, Daam1, Samd4, Enho, Pdcl3, Gpkow, Ubr5, Vldlr,
Hap1, Dennd10, Lsm12, Crppa, Supt20, Trappc1, Dnajc27

Down-regulated or lower (27):
Rgs17, Marchf1, Rasgrf1, Epha6, Plcb1, Syt7, Gabbr2, Mpped1, Pbx1, Cacna2d1, Slc24a2, Osbpl6, Lrrc7, Cacna1a, Khdrbs3, Sv2b, Grm7, Gda, Klf9, Phf24, Srgap3, Ptk2b, Clstn2, Sipa1l1, Adcy1,
Gabrg3, Prickle1
